# inositol oxygenase activity

Organism: Drosophila melanogaster
Source: Gene Ontology annotations
Aspect: molecular function
Evidence codes: IBA biological aspect of ancestor; IEA electronic annotation; IMP mutant phenotype

Catalysis of the reaction: myo-inositol + O2 = D-glucuronate + H2O + H+.

Genes annotated directly (1):
- Miox (Myo-inositol oxygenase): enables, IMP PMID:36835596; IEA; IBA

Identifier: GO:0050113
Synonyms: myo-inositol oxygenase activity
Parent terms: is a monooxygenase activity; is a oxidoreductase activity, acting on single donors with incorporation of molecular oxygen
